# positive regulation of peroxisome organization

Organism: Saccharomyces cerevisiae S288C
Source: Gene Ontology annotations
Aspect: biological process
Evidence codes: IMP mutant phenotype

Any process that activates or increases the frequency, rate or extent of peroxisome organization.

Genes annotated directly (1):
- ADR1 (DNA-binding transcription factor ADR1): involved in, IMP PMID:7500953

Identifier: GO:1900064
Synonyms: positive regulation of peroxisome organisation; up regulation of peroxisome organisation; up-regulation of peroxisome organisation; upregulation of peroxisome organisation
Parent terms: is a positive regulation of organelle organization; is a regulation of peroxisome organization
Regulates: positively regulates peroxisome organization
